HRI-mediated signaling
Homo sapiens, Harmonizome dataset GO Biological Process Annotations 2025

Link: http://amigo.geneontology.org/amigo/term/GO:0140468
Set type: biological process
Association: gene-biological process associations from curated gene annotations
Measurement: association by literature curation

Genes (7):
- EIF2AK1 (eukaryotic translation initiation factor 2 alpha kinase 1)
- OMA1 (OMA1 zinc metallopeptidase)
- DELE1 (DAP3 binding cell death enhancer 1)
- EIF2S1 (eukaryotic translation initiation factor 2 subunit alpha)
- DDIT3 (DNA damage inducible transcript 3)
- ATF4 (activating transcription factor 4)
- ATAD3A (ATPase family AAA domain containing 3A)
